Gene list: pold1
Species: Homo sapiens
Database: Harmonizome dataset GeneRIF Biological Term Annotations
Description: polymerase (DNA directed), delta 1, catalytic subunit. This gene encodes the 125-kDa catalytic subunit of DNA polymerase delta. DNA polymerase delta possesses both polymerase and 3' to 5' exonuclease activity and plays a critical role in DNA replication and repair. Alternatively spliced transcript variants have been observed for this gene, and a pseudogene of this gene is located on the long arm of chromosome 6. [provided by RefSeq, Mar 2012] (NCBI Entrez Gene Database, 5424)
Set type: biological term
Association: gene-biological term associations from literature-supported statements describing functions of genes
Measurement: association by literature curation

Genes (5):
HPRT1, MSH6, POLD1, POLE, PRMT7
